Narcotic Dependence
Homo sapiens, Harmonizome dataset DisGeNET Gene-Disease Associations

Link: https://www.disgenet.org/browser/0/1/0/C1527402
Set type: disease
Association: gene-disease associations curated from genetic association studies
Measurement: genetic association by data aggregation from genome-wide association and other genetic association studies

Genes (7):
- TTC9 (tetratricopeptide repeat domain 9)
- C9 (complement C9)
- BMPER (BMP binding endothelial regulator)
- OPRM1 (opioid receptor mu 1)
- PENK (proenkephalin)
- NAV3 (neuron navigator 3)
- CES1 (carboxylesterase 1)
